# Right arm fat-free mass 23121 raw

Organism: Homo sapiens
Source: Enrichr library UK Biobank GWAS v1
Set type: genes mapped to variants associated with a trait
Resource: https://www.ukbiobank.ac.uk/tag/gwas/

Genes (809):
SEC16B, ZFP64, TCEAL4, ZEB2, CADPS2, DACH2, IFT81, SMCO3, LRFN2, GNA12, TFAP2B, THRAP3, MGA, NBEA, DAB2, GJC3, GNPDA2, INSC, POU3F4, EDNRB, CCN3, TIMP3, PCDH7, SPAG17, DGKH,
KRTAP4-9, PARD3B, COX7A2L, RAP2C, BIN1, PPP3R1, SOX5, PTP4A2, SPIDR, RAPGEF6, MAP2K5, CMIP, RAB27B, PDIA3, NRP1, CCND3, CABLES1, SLC22A3, IGF2BP3, DMRT2, GHSR, PLPP3, LMF1, ATP10A, DMD,
ZNF169, FNDC3B, ATRX, SMPD3, PCSK1, MAP7D1, UBN1, PEX2, ZBTB7B, C12orf42, ZFAT, MSRB3, FOXO3, ATG13, SLC2A2, DDX27, AKR1C2, SLC7A1, ABCB7, MAPK10, CCDC66, GNGT1, FBXW11, AKAP7, AFF3,
ZDHHC15, PIP4K2B, LHX3, DLEU1, NIPBL, DELEC1, SLC38A2, TRIM39, CD164, AKR1C8, ZNF469, LNX2, CSHL1, PDE3A, RABEP1, RALGPS1, PRMT6, GNAT2, PBDC1, FBXW8, MAGEE1, TACC3, NAV1, PABPN1, PPP1CC,
CYLC2, GNAS, SACK1B, PAPPA, DOK7, TMEM160, DNMT1, TSPAN6, PRKD1, CHIC1, METTL15, CXXC5, BABAM2, MKX, TCF4, ZFHX3, HTR7, SLC22A2, CASK, DIS3L2, CRTC1, P2RY10, NTAN1, KCNA4, GPR160,
HHIP, ELL, CCND2, KCTD18, TENM2, HMCES, RALYL, COL24A1, SMOC1, SEMA3F, TLK1, CPS1, DPF3, KLF7, TMEM161B, HDHD5, LINC02869, CADM2, CXorf66, SLC6A4, OSBPL3, UBXN7, MLXIPL, REEP5, CACNA1D,
HSD17B12, GDF5, PAPPA2, WDR26, CADPS, LRRC53, CLASP2, PORCN, RASGRF1, ZNF143, PABPC4L, WDR35, CNKSR3, TSPAN9, GYPA, BANK1, UNC79, AGGF1, PARD3, ACAN, FOXF1, PDE4B, MVK, GSDMC, NUCLEOLIN,
PHKA1, EPAS1, DIPK2B, PTBP2, BMP2, WNT9A, PACS1, QSER1, NUDT12, AOC1, STEEP1, SCAND1, KCNB2, PRDM10, ASXL3, GPR26, NQO1, TGFB2, FUZ, KIAA1614, SPG7, CUL3, FHIT, SH3GL1, CASZ1,
PDE1A, NPVF, TAOK2, ZRANB1, NCOR2, BNC2, MAP2K6, ZDHHC11, DDC, SELENOP, METTL21A, RPS6KA5, MAFB, HLA-DRB1, POU5F1B, DPYD, PDIA4, TPBG, PSEN2, AKR1C1, MBNL1, TECRL, KDM2A, NF1, INS-IGF2,
JPH3, RAB11FIP5, BLMH, CIT, YTHDF3, CHURC1-FNTB, RNF144B, NDRG3, MYT1L, MOCS1, VAMP5, PDZRN4, ELP1, DCBLD2, LRRK1, DOCK5, ME1, LIN28B, KLHL25, MTMR3, RBM26, LIN7B, WNK1, KCTD15, ZIC3,
NRXN3, ANKRD6, SPIN1, CCND1, RPTOR, DNM3, MEF2C, IL13RA1, PCDH9, ARID5B, EP400P1, TRIB1, CFAP299, COLGALT2, COL6A1, S100PBP, MICAL1, SH2B3, KLHL29, KCNK3, RYBP, WASHC3, HMGA2, PPA2, BHLHE22,
CNBD2, RAB5IF, UPK3B, ATP2B1, FUBP3, GALR1, NCOA6, DCST2, LTBP1, GPC1, DOCK9, OPRM1, SIX1, CWH43, ITGB8, ZBED6, CHRDL1, STC2, ZNF608, ID4, AK5, MANBAL, MST1R, CNNM2, CREB5,
AKAP13, XPO4, DYM, NUCKS1, AUTS2, EMC3, MARK3, SCMH1, ANKMY1, SSBP2, LINC02875, DRAM1, C14orf39, KCNQ1, ZNF346, SBK2, MLXIP, P4HA2, DCUN1D4, FAM114A2, FZD3, CDK5RAP1, HDAC9, PDE11A, DMP1,
NEDD1, SST, BRWD3, TNRC6A, TTC34, IER3, SUFU, PLCL1, SLC12A4, GPR137C, CIMIP6, PMFBP1, JAZF1, IGF2BP1, CACNA1S, FAM9A, FILIP1, DEFB112, ZNF462, APC, INVS, NPIPB8, NEGR1, FBXO27, EFNA5,
IGFBP4, PNPLA1, VIRMA, NPR3, STXBP6, PNKD, FUBP1, HSPD1, ADAMTS17, SLCO1A2, COQ10B, SLC38A9, PA2G4, NUP160, LINGO2, AADAT, GPR19, BSN, BMP6, CDK2, MEIOC, PKHD1, SATB2, LRRC9, ENPP2,
GCKR, TRIM13, CELF4, TNRC6B, IL36B, ASXL2, FAF1, PSMD7, VCAN, TOX4, ILRUN, SDIM1, FANCL, PCBP1, PPP6R3, HPCAL1, MGMT, OLFM1, RPS6KA6, CITED2, ITCH, NPEPPS, MRTFB, WNT5A, SH3BGRL,
DPYSL4, BCL2, SLC16A2, MROH8, AMMECR1, PELI3, SART1, CBLN4, HEY2, ALS2CL, ZNF165, STC1, GRP, BPNT2, UNCX, CHMP4B, GGPS1, ZBTB26, LRP1B, ULK4, ELAVL2, NAA25, DOC2A, PGP, RTN4RL1,
CARMIL1, CBX8, C17orf67, GPC5, GPR139, CRIP1, SS18, TENT5A, FIP1L1, TRAF3, MMRN1, LINC02912, BICD2, GPC3, SNU13, TAT, SCGN, ACSS2, ELAVL4, PIP4K2A, RAVER2, MACF1, SPATS2L, VPS41, HEXIM1,
IGF1R, CNOT4, POLG, GRM4, PPL, DAP3, CCNE1, PJA1, RARB, PRDM14, ADCYAP1, TARS1, ITIH4, RCBTB1, TMEM229B, TMEM182, NFIL3, QKI, DDIT4L, DTL, SLC44A4, MPPED2, GPC6, FAM220A, OR12D2,
PRKG2, DICER1, TMEM178B, IFI44L, KCNQ3, OTUD4, MC4R, ABHD15, MSX1, RPN2, SBF2, NELL2, CTNNAL1, ESR1, IGF2, TEX10, SRPX, SLC35E2A, TRIM26, PSD4, LAMC1, ELF4, CBX1, KCNJ2, TLCD3B,
TMEM263, KDM3B, PAH, MYCN, CCDC91, CAMK1G, PTPN14, LMOD1, OXCT1, DLK1, DOCK3, ITPK1, PIEZO1, MEI1, HOXD12, ARL15, SLC35D2, AGBL4, PCDH18, ARHGEF26, ASCC3, FRRS1L, GFRA3, RNF212, XRN2,
CFAP61, NCOA3, ECE1, IPO9, ZCCHC24, FGF18, PIAS2, PRSS16, GPATCH2, POC5, BCL11B, DLEU7, HUWE1, MTOR, ZNF322, GAREM1, ZCCHC4, KCNE4, LUZP1, AP3B1, ODF2L, SURF6, BAK1, CDK6, ASXL1,
PDXDC1, IGF1, FBXW2, ATAD5, C2CD4A, ITM2A, SLIT3, SCN4A, SPTBN2, MPHOSPH6, AOPEP, CDC25A, MLLT10, TSEN15, RXRA, CIAO3, ANAPC13, MAP2K7, KCNK2, PITX1, DDX6, ASGR2, TET2, BCKDHB, DOT1L,
PATJ, RRAS2, KRTAP4-16, ETV6, GRIK2, CYBRD1, SNX13, FTO, GXYLT1, SMAD6, DNAH14, NECTIN2, LAMA3, GON4L, ADGRG6, TRIM27, DNAJB4, ADAMTS10, HNF4G, KNTC1, GIPR, LTBP2, SETD1B, KDM1A, NIN,
COL14A1, SLC26A7, CENPW, AACS, ACVR2B, CGGBP1, SLA2, CHFR, BCL6, ANAPC10, RAD54L2, LCORL, BAIAP2, PLEKHA1, SMARCAD1, SOCS2, RAD51B, ZCCHC13, PDIK1L, SKI, H2BC11, FHIP1A, FRMD4A, CYTH1, BDNF,
GIGYF2, ERI1, IGF2BP2, ZNF30, TRPS1, SPC25, HS6ST3, PCDH17, YWHAB, UBE3D, SUPT3H, PTEN, PLAG1, DLG5, SFMBT1, PARP12, EGLN1, PPARD, SLBP, TSPAN4, HSPA5, CAMK2N2, BPTF, OTOL1, CACUL1,
SPAG6, PHC3, PITPNM2, WNT4, KCNN2, COL16A1, PARK7, COP1, TMEM18, SPON2, GOLGA3, ZSWIM6, SLC25A46, PHC2, STX1B, GFPT2, ARRDC5, ISL1, L3MBTL3, CLXN, MED13L, NUDT6, NEK6, H2BC6, HABP4,
HLA-DQA1, CHCHD7, XKR9, DNMT3A, REST, GMDS, PHC1, SLC39A11, ZNF638, E2F1, IRS1, SPRED1, LMO3, CYSLTR1, IL17RC, MSRA, RAB28, SLC9A4, GNB1, E2F7, KCNJ15, AXIN2, EXOG, USP11, KCNT2,
VPS13C, PRTFDC1, TP53, TBX22, PPP2R3C, UBE2E3, PKD1, CAMKMT, ARHGAP26, ARID3B, IL11, NFATC4, ERBB4, BRINP1, LOXL2, PTPN13, FBLN2, GHR, NUPR1, RPL6, CALN1, PDGFD, PHKG1, CRTAC1, ILF3,
DNA2, YWHAQ, KCNH2, EIF2AK3, CD34, STK39, HLA-C, NOC3L, PLCXD3, MAP4K5, CALCR, SHROOM4, COX7C, CSF2, EXOSC9, ADCY9, CDC42EP3, SEMA5A, PRIM1, ACTR1A, ARHGAP21, EFEMP1, OLFM4, MCL1, NEXMIF,
PTCH1, ZNF423, FBXO4, INTS7, GBE1, FBN1, ANKRD11, WDR70, VGLL4, GCNT4, PIK3R1, COX6A1, DECR1, SLF2, H6PD, VRK1, KCND3, NFIC, SLC30A10, DCAF8L2, HINT1, PRKG1, ZNF678, FAIM2, ZBTB38,
TRIM73, CDC42EP5, ABHD17C, SETDB1, PLEC, SPRY4, SLC25A16, DIDO1, AIFM1, ADGRD1, CLCA2, INSR, CEP120, MCPH1, PCTP, ZC3H4, DNAJC1, BLK, ZNF503, DIRC3, PAM, SGO1, ZNF800, CPNE4, BOK,
FGF16, CBFA2T2, RELN, LMO1, CACNB3, PROSER3, CSTF2T, TCF7L2, ADAMTS19
